GO term: proton transmembrane transport
Species: Escherichia coli K-12
Database: Gene Ontology annotations
Description: The directed movement of a proton across a membrane.
Identifier: GO:1902600
Synonyms: hydrogen ion transmembrane transport; hydrogen transmembrane transport
Parent terms: is a monoatomic cation transmembrane transport
Child terms with annotated genes: energy coupled proton transmembrane transport, against electrochemical gradient (9); proton export across plasma membrane (2)
Aspect: biological process
Evidence codes: IBA biological aspect of ancestor; IDA direct assay; IEA electronic annotation; IMP mutant phenotype; NAS non-traceable author statement; TAS traceable author statement

Genes annotated directly (7):
- clcA (chloride:H(+) antiporter ClcA): involved in, IDA PMID:14985752
- dtpB (dipeptide/tripeptide:H(+) symporter DtpB): acts upstream of or within, IDA PMID:18485005
- dtpC (dipeptide/tripeptide:H(+) symporter DtpC): acts upstream of or within, IMP PMID:24440353
- kefB (K(+) : H(+) antiporter KefB): involved in, IEA; IBA
- kefC (K(+) : H(+) antiporter KefC): involved in, IEA; IBA
- motA (motility protein A): acts upstream of or within, TAS PMID:12500982 | involved in, NAS PMID:4895809
- motB (motility protein B): acts upstream of or within, TAS PMID:12500982 | involved in, NAS PMID:4895809

Genes annotated directly: involved in, IEA (56):
plaP, nuoH, hyfI, nuoF, hycG, atpE, mdtM, mntH, yjcE, hyfB, puuP, mdfA, nuoJ, dtpD, hyfG, nuoG, codB, pitA, dgoT, pntA, atpA, setC, cysZ, gltP, lldP,
tdcC, adeP, gntP, setA, nuoE, cvrA, satP, nuoA, hycE, ndh, pntB, atpH, fruA, atpG, ybaL, lacY, nuoK, atpF, glcA, zntB, mngA, setB, nuoC, atpD, frvB,
atpB, dtpA, chaA, hycC, frwC, kdgT

Complexes and other annotated entities (5):
- ATP synthase complex: involved in, IEA
- Flagellar motor stator complex: involved in, NAS PMID:4895809
- Glutathione-regulated potassium-efflux system KefB-KefG complex: involved in, IEA
- Glutathione-regulated potassium-efflux system KefC-KefF complex: involved in, IEA
- Respiratory chain complex I: involved in, IEA

Further genes annotated to more specific terms (9):
- cyoA (cytochrome bo3 subunit 2)
- cyoB (cytochrome bo3 subunit 1)
- cyoC (cytochrome bo3 subunit 3)
- cyoD (cytochrome bo3 subunit 4)
- hyfD (hydrogenase 4 component D)
- nuoB (NADH:quinone oxidoreductase subunit B)
- nuoL (NADH:quinone oxidoreductase subunit L)
- nuoM (NADH:quinone oxidoreductase subunit M)
- nuoN (NADH:quinone oxidoreductase subunit N)
